Organism: Xenopus tropicalis
Source: Alliance of Genome Resources disease annotations
Evidence codes: IEA electronic annotation

Associated genes (1):
- kif21a (kinesin family member 21A): implicated via orthology, IEA based on KIF21A (Hsa)

Disease: congenital fibrosis of the extraocular muscles 1
A congenital fibrosis of the extraocular muscles that is characterized by bilateral blepharoptosis and ophthalmoplegia with the eyes fixed in an infraducted position about 20 to 30 degrees below the horizontal midline and that has material basis in heterozygous mutation in the KIF21A gene on chromosome 12q12.
Identifier: DOID:0081015
Synonyms: CFEOM1; congenital fibrosis of extraocular muscles 1; CONGENITAL FIBROSIS OF EXTRAOCULAR MUSCLES TYPE 1; FEOM1; KIF21A-RELATED CONDITION; KIF21A-RELATED DISORDERS
Parent terms: is a autosomal dominant disease; is a congenital fibrosis of the extraocular muscles; is a Hereditary Eye Diseases
